# positive regulation of endoplasmic reticulum tubular network organization

Organism: Xenopus laevis
Source: Gene Ontology annotations
Aspect: biological process
Evidence codes: IEA electronic annotation; ISS sequence or structural similarity

Any process that activates or increases the frequency, rate or extent of endoplasmic reticulum tubular network organization.

Genes annotated directly (2):
- lnpk.L (lunapark, ER junction formation factor L homeolog): acts upstream of or within, ISS; IEA
- lnpk.S (lunapark, ER junction formation factor S homeolog): acts upstream of or within, IEA

Identifier: GO:1903373
Synonyms: positive regulation of endoplasmic reticulum tubular network organisation; positive regulation of ER tubular network organisation; positive regulation of ER tubular network organization; up regulation of endoplasmic reticulum tubular network organisation; up regulation of endoplasmic reticulum tubular network organization; up regulation of ER tubular network organisation
Parent terms: is a positive regulation of organelle organization; is a regulation of endoplasmic reticulum tubular network organization
Regulates: positively regulates endoplasmic reticulum tubular network organization
